Organism: Homo sapiens
Source: Harmonizome dataset NURSA Protein-Protein Interactions
Set type: interacting protein
Association: protein-protein associations by co-occurrence of proteins in complexes recovered using IP-MS
Measurement: protein complex by immuno-precipitation followed by mass spectrometry

Genes (2):
AGAP3, CLIP2

Gene set: AGAP1
ArfGAP with GTPase domain, ankyrin repeat and PH domain 1. This gene encodes a member of an ADP-ribosylation factor GTPase-activating protein family involved in membrane trafficking and cytoskeleton dynamics. This gene functions as a direct regulator of the adaptor-related protein complex 3 on endosomes. Multiple transcript variants encoding different isoforms have been found for this gene. [provided by RefSeq, Oct 2011] (NCBI Entrez Gene Database, 116987)
Link: http://www.ncbi.nlm.nih.gov/gene/116987
